Organism: Homo sapiens
Source: miEAA, miRPathDB GO Biological process mature

microRNAs (13):
hsa-miR-148a-3p hsa-miR-150-3p hsa-miR-152-3p hsa-miR-155-3p hsa-miR-200a-3p hsa-miR-205-5p hsa-miR-214-3p hsa-miR-223-3p hsa-miR-29c-3p hsa-miR-34a-3p hsa-miR-34a-5p hsa-miR-34b-5p hsa-miR-4790-5p

microRNA set: T cell differentiation in thymus
